Organism: Homo sapiens
Source: ChEA3 tissue library, pancreas
Content: genes co-expressed with the factor in samples of this tissue

Co-expressed genes (300):
IFT140, EFEMP2, NCKAP5L, ZNF444, SLC25A29, PTOV1, HES4, OBSL1, CRTC1, ADAMTS7, ULK1, RP5-1187M17.10, SEMA6C, RBPMS, LAMB2, EFS, CLSTN3, THBS3, MEIS3, OTUD5, LMBR1L, PI4KAP2, RAB11FIP3, CPZ, CAMSAP3,
SHC2, TBKBP1, ZNF219, PCBP4, ZNF703, MXD4, CACNB3, TLE2, PLXNB1, MED25, PLEKHG6, KDM4B, LZTS2, REC8, ZNF513, NFATC4, TSPOAP1, TOP3B, MAN2B1, KMT5C, ATN1, FBRSL1, ABCD4, NINL, EMID1,
DOT1L, INPP5E, FAM193B, SERPINF1, RGL3, DVL3, RFNG, RABL2B, CCDC120, TEAD3, MMP23B, HES1, ISYNA1, WNK2, LLGL1, DMPK, NR2F6, TMEM94, ARHGEF17, MIER2, NYNRIN, ACAP3, MICAL1, DMWD, DOCK6,
ZSWIM8, SIX5, WBP1, PCED1A, PGAP6, KCTD17, LRSAM1, BTBD2, USP20, COQ8B, WFDC2, BICRA, INPPL1, SEMA4C, MIB2, MUM1, RGL2, LRRC4B, DAPK3, CDK9, RNF44, LRP1, IL11RA, AKAP8L, BCAM,
MARCHF9, TRIM46, SCRN2, SLC12A4, RTKN, ZNF358, TMEM74B, DENND6B, NLGN2, FHIP2B, LDB1, ADAMTS13, GATA4, CPXM1, GRAMD1A, SIN3B, EXD3, ARHGAP33, CERCAM, AKAP17A, GDPD5, BRD3, PPP6R2, SLC27A3, DCAF5,
TTLL10, C2CD4C, ARHGAP39, GALT, EPOR, FIGNL2, UNK, C1RL, SSBP4, PIGQ, RABL2A, ZNF579, ASAP3, NARF, GRIPAP1, ARHGEF40, AJM1, CC2D1A, SMO, MLLT1, PACS2, DRC4, DENND4B, CDK18, ZFP36L2,
RALGDS, ZNF316, TP53I13, MARK4, RRP7BP, KIF12, PFKL, SBK1, CROCC, ARID3A, CLIC6, RFX1, PALM, GFRA1, HSPG2, LZTR1, IGFBP2, SLC4A3, ATG4B, CUL7, ZSWIM4, HEXD, SNRNP70, MOV10, ARFGAP1,
CFAP410, SPEG, ABCC10, CHRD, ACBD4, FOXJ1, ZNF775, MFAP2, SPPL2B, SIDT2, MAP2K7, GABBR1, NAA60, PNPLA7, KRABD3, NRXN3, RAB11B, WASH2P, IGDCC3, BRSK1, AHDC1, NPEPL1, CIAO3, POFUT2, FGFR4,
MAPK8IP3, CASKIN2, ATG16L2, MST1P2, KMT2B, STK25, CYBC1, HIF3A, PIP5K1C, ZDHHC1, CYTH2, ERF, ZMYM3, NISCH, HDAC10, SPATA20, DGKQ, VANGL2, CADM3, TRAF4, ANAPC2, PLD3, RABL6, ZFTRAF1, PICK1,
SCAMP4, SLC39A13, PIDD1, SH2B1, ADGRB2, RGS12, INTS11, KDM6B, TSPAN11, BMP1, IDUA, CAPN10, WDR86, IER5L, PLCD1, PABPN1, FCHSD1, STK11, SNAPC4, MOGS, SH3GLB2, FOXP4, HDAC6, STAP2, EVA1B,
EGLN2, COL27A1, MMP25, BBC3, CSNK1G2, GALNT16, SMARCC2, RBM46, KIAA0930, ADCY6, NECTIN2, PPP2R3B, CYP27A1, SGSM2, PKDCC, CABIN1, NBPF15, ZBTB48, GRIN3B, MZF1, STK36, SELENOO, ARHGEF16, CGN, UBALD1,
CARD10, TBC1D17, MMP15, LENG8, PHYKPL, IHH, PRR12, TTYH3, RP11-206L10.2, MTMR9LP, IL17RC, TMEM259, IER2, ZNF710, TEPSIN, PLCG1, NELFA, SLC75A1, PHKA2, PBXIP1, RAB43, TLE5, SF3A2, PGAP3, ENGASE

Transcription factor: EBF4 (EBF transcription factor 4)
